# Irritability 1940

Organism: Homo sapiens
Source: Enrichr library UK Biobank GWAS v1
Set type: genes mapped to variants associated with a trait
Resource: https://www.ukbiobank.ac.uk/tag/gwas/

Genes (47):
- ALCAM (activated leukocyte cell adhesion molecule)
- ANKFY1 (ankyrin repeat and FYVE domain containing 1)
- AUTS2 (activator of transcription and developmental regulator AUTS2)
- BBX (BBX high mobility group box domain containing)
- BLK (BLK proto-oncogene, Src family tyrosine kinase)
- CADM2 (cell adhesion molecule 2)
- CDH2 (cadherin 2)
- CELF2 (CUGBP Elav-like family member 2)
- CFAP77 (cilia and flagella associated protein 77)
- CHADL (chondroadherin like)
- CLDN23 (claudin 23)
- CRHR1 (corticotropin releasing hormone receptor 1)
- DAG1 (dystroglycan 1)
- DCAF12L2 (DDB1 and CUL4 associated factor 12 like 2)
- EDA (ectodysplasin A)
- ERI1 (exoribonuclease 1)
- FAM167A (family with sequence similarity 167 member A)
- FBXL17 (F-box and leucine rich repeat protein 17)
- FOXP2 (forkhead box P2)
- GGT7 (gamma-glutamyltransferase 7)
- HCN1 (hyperpolarization activated cyclic nucleotide gated potassium channel 1)
- KANSL1 (KAT8 regulatory NSL complex subunit 1)
- MAD1L1 (mitotic arrest deficient 1 like 1)
- MEF2C (myocyte enhancer factor 2C)
- MFHAS1 (multifunctional ROCO family signaling regulator 1)
- MMP16 (matrix metallopeptidase 16)
- MSRA (methionine sulfoxide reductase A)
- MYO1H (myosin IH)
- NCOA6 (nuclear receptor coactivator 6)
- NMUR2 (neuromedin U receptor 2)
- NPTX1 (neuronal pentraxin 1)
- PCDH9 (protocadherin 9)
- PRR20A (proline rich 20A)
- RORA (RAR related orphan receptor A)
- SETBP1 (SET binding protein 1)
- SETD1A (SET domain containing 1A, histone lysine methyltransferase)
- SIM1 (SIM bHLH transcription factor 1)
- SIX3 (SIX homeobox 3)
- TCF4 (transcription factor 4)
- THADA (THADA armadillo repeat containing)
- TMEM106B (transmembrane protein 106B)
- TNKS (tankyrase)
- TSN (translin)
- VRK2 (VRK serine/threonine kinase 2)
- WNT3 (Wnt family member 3)
- XKR6 (XK related 6)
- ZC3H7B (zinc finger CCCH-type containing 7B)
